Organism: Mus musculus
Source: miEAA, NPInter mature

microRNAs (10):
mmu-miR-128-3p, mmu-miR-24-3p, mmu-miR-290a-5p, mmu-miR-292a-5p, mmu-miR-293-5p, mmu-miR-324-5p, mmu-miR-6240, mmu-miR-6353, mmu-miR-6413, mmu-miR-6539

microRNA set: NONMMUG011730
